Organism: Homo sapiens
Source: DisGeNET, all sources
Class: Disease or Syndrome

Score 0.3 or more (2):
- EPM2A (EPM2A glucan phosphatase, laforin)
- NHLRC1 (NHL repeat containing E3 ubiquitin protein ligase 1)

Score 0.1 to 0.3 (1):
SNCA

Score below 0.1, mostly text-mined (89):
- APOE (apolipoprotein E)
- PRKN (parkin RBR E3 ubiquitin protein ligase)
- MUL1 (mitochondrial E3 ubiquitin protein ligase 1)
- CBLL2 (Cbl proto-oncogene like 2)
- GBA1 (glucosylceramidase beta 1)
- CSTB (cystatin B)
- NNAT (neuronatin)
- CTSD (cathepsin D)
- CYP2D6 (cytochrome P450 family 2 subfamily D member 6 (gene/pseudogene))
- OPN1MW (opsin 1, medium wave sensitive)
- LAMP1 (lysosome associated membrane protein 1)
- LAMP2 (lysosome associated membrane protein 2)
- MAPT (microtubule associated protein tau)
- SNCB (synuclein beta)
- EPM2AIP1 (EPM2A interacting protein 1)
- LRRK2 (leucine rich repeat kinase 2)
- OPN1MW2 (opsin 1, medium wave sensitive 2)
- OPN1MW3 (opsin 1, medium wave sensitive 3)
- ACHE (acetylcholinesterase (Yt blood group))
- ACP1 (acid phosphatase 1)
- GRK2 (G protein-coupled receptor kinase 2)
- AMY2A (amylase alpha 2A)
- AR (androgen receptor)
- BCHE (butyrylcholinesterase)
- BDNF (brain derived neurotrophic factor)
- CASP2 (caspase 2)
- CHI3L1 (chitinase 3 like 1)
- TPP1 (tripeptidyl peptidase 1)
- CLN3 (CLN3 lysosomal/endosomal transmembrane protein, battenin)
- CLN5 (CLN5 lysosomal BMP synthase)
- CRMP1 (collapsin response mediator protein 1)
- CST3 (cystatin C)
- DSP (desmoplakin)
- FGFR3 (fibroblast growth factor receptor 3)
- GFAP (glial fibrillary acidic protein)
- GLUL (glutamate-ammonia ligase)
- GRK5 (G protein-coupled receptor kinase 5)
- GRN (granulin precursor)
- GTF2H1 (general transcription factor IIH subunit 1)
- GYG1 (glycogenin 1)
- HSF1 (heat shock transcription factor 1)
- HSPA4 (heat shock protein family A (Hsp70) member 4)
- HSPA5 (heat shock protein family A (Hsp70) member 5)
- INSRR (insulin receptor related receptor)
- KRAS (KRas proto-oncogene, GTPase)
- MECP2 (methyl-CpG binding protein 2)
- NBL1 (NBL1, DAN family BMP antagonist)
- NGF (nerve growth factor)
- PARN (poly(A)-specific ribonuclease)
- PFKL (phosphofructokinase, liver type)
- SERPINI1 (serpin family I member 1)
- PPP1R3C (protein phosphatase 1 regulatory subunit 3C)
- PTEN (phosphatase and tensin homolog)
- PVALB (parvalbumin)
- SCN1A (sodium voltage-gated channel alpha subunit 1)
- SLC1A2 (solute carrier family 1 member 2)
- SNCG (synuclein gamma)
- HSP90B1 (heat shock protein 90 beta family member 1)
- TTR (transthyretin)
- UTRN (utrophin)
- VCP (valosin containing protein)
- DENR (density regulated re-initiation and release factor)
- SQSTM1 (sequestosome 1)
- DNM1L (dynamin 1L)
- BCKDK (branched chain keto acid dehydrogenase kinase)
- KHDRBS1 (KH RNA binding domain containing, signal transduction associated 1)
- LMTK2 (lemur tail kinase 2)
- TRIM32 (tripartite motif containing 32)
- DNAJC13 (DnaJ heat shock protein family (Hsp40) member C13)
- ATP13A2 (ATPase cation transporting 13A2)
- TARDBP (TAR DNA binding protein)
- DAPK2 (death associated protein kinase 2)
- NUP62 (nucleoporin 62)
- BCL2L13 (BCL2 like 13)
- NFU1 (NFU1 iron-sulfur cluster scaffold)
- HIPK2 (homeodomain interacting protein kinase 2)
- EJM2 (epilepsy, juvenile myoclonic 2)
- RMDN1 (regulator of microtubule dynamics 1)
- CHCHD2 (coiled-coil-helix-coiled-coil-helix domain containing 2)
- DCTN4 (dynactin subunit 4)
- RMDN3 (regulator of microtubule dynamics 3)
- SYBU (syntabulin)
- DCP1A (decapping mRNA 1A)
- PPP1R3B (protein phosphatase 1 regulatory subunit 3B)
- MAP1LC3A (microtubule associated protein 1 light chain 3 alpha)
- STX1B (syntaxin 1B)
- RMDN2 (regulator of microtubule dynamics 2)
- MICOS10-NBL1 (MICOS10-NBL1 readthrough)
- MIR4697 (microRNA 4697)

Disease: Lafora Disease
UMLS: C0751783
